Organism: Homo sapiens
Source: Harmonizome dataset HMDB Metabolites of Enzymes
Set type: metabolite
Association: protein-metabolite associations by manual literature curation
Measurement: association by literature curation

Genes (34):
CD36, APOB, PNLIPRP2, MOGAT2, APOA1, MOGAT1, LIPA, MGLL, PLB1, PNLIPRP1, LIPC, APOC3, LPL, MOGAT3, CPT1A, SLC27A1, APOA4, LIPG, MTTP, DGAT1, P4HB, PNPLA3, APOA5, LIPF, APOE,
LIPE, PNLIP, CPT1B, CETP, CPT2, DGAT2, CEL, PNPLA4, CES1

Set: TG(20:0/24:1(15Z)/18:3(9Z,12Z,15Z))
Link: http://www.hmdb.ca/metabolites/HMDB45860
